Organism: Homo sapiens
Source: Enrichr library DisGeNET
Set type: genes associated with a disease
Resource: https://www.disgenet.org

Genes (13):
- ACHE (acetylcholinesterase (Yt blood group))
- CACNA1A (calcium voltage-gated channel subunit alpha1 A)
- CHAT (choline O-acetyltransferase)
- DOK7 (docking protein 7)
- DPAGT1 (dolichyl-phosphate N-acetylglucosaminephosphotransferase 1)
- IL10 (interleukin 10)
- IL2RA (interleukin 2 receptor subunit alpha)
- ISG20 (interferon stimulated exonuclease gene 20)
- PLEC (plectin)
- PREPL (prolyl endopeptidase like)
- SOX1 (SRY-box transcription factor 1)
- SYT2 (synaptotagmin 2)
- TNF (tumor necrosis factor)

Gene set: Lambert-Eaton Myasthenic Syndrome
